GO term: kinetochore
Species: Mus musculus
Database: Gene Ontology annotations
Description: A multisubunit complex that is located at the centromeric region of DNA and provides an attachment point for the spindle microtubules.
Identifier: GO:0000776
Synonyms: condensed chromosome kinetochore; condensed nuclear chromosome kinetochore
Parent terms: is a intracellular membraneless organelle; is a supramolecular complex; part of condensed chromosome, centromeric region
Child terms with annotated genes: inner kinetochore (17); outer kinetochore (22); RZZ complex (3)
Aspect: cellular component
Evidence codes: IBA biological aspect of ancestor; IDA direct assay; IEA electronic annotation; IMP mutant phenotype; ISO sequence orthology; ISS sequence or structural similarity; NAS non-traceable author statement

Genes annotated directly (81):
- Actb (actin, beta): located in, NAS PMID:11078522
- Actl6a (actin-like 6A): located in, NAS PMID:11078522
- Actl6b (actin-like 6B): located in, NAS PMID:11078522
- Arid2 (AT-rich interaction domain 2): located in, NAS PMID:11078522
- Aurkb (aurora kinase B): is active in, ISS; IBA; ISO | located in, ISO | part of, IEA
- Brd7 (bromodomain containing 7): located in, NAS PMID:11078522
- Bub1 (BUB1, mitotic checkpoint serine/threonine kinase): is active in, IBA | located in, IDA PMID:15226446; IDA (part of fibroblast) PMID:17227893; IDA (part of fibroblast) PMID:17938250; ISO; 1 more
- Bub1b (BUB1B, mitotic checkpoint serine/threonine kinase): colocalizes with, ISS; ISO | is active in, IBA | located in, IDA PMID:12925705; IDA PMID:15226446; IMP (part of fibroblast) PMID:17227893; IDA (part of fibroblast) PMID:17938250; 5 more
- Bub3 (BUB3 mitotic checkpoint protein): is active in, IBA | located in, IDA PMID:35167144; IEA; ISO
- Cbx5 (chromobox 5): located in, IDA PMID:14519686
- Cdc20 (cell division cycle 20): located in, IDA PMID:32666501; IDA PMID:33898437
- Cenpc1 (centromere protein C1): is active in, IBA | located in, IEA; ISS; ISO
- Cenpe (centromere protein E): located in, IDA PMID:12925705; IDA (part of fibroblast) PMID:17938250; IDA (part of spermatocyte) PMID:18765791; IEA; 1 more
- Cenph (centromere protein H): is active in, IBA | located in, IDA PMID:10488063; IEA; ISO; ISO PMID:11092768; 1 more
- Cenpo (centromere protein O): located in, IEA
- Cenpv (centromere protein V): is active in, IBA | located in, IEA; ISO; ISS PMID:18772885
- Cenpw (centromere protein W): is active in, IBA | located in, ISS; ISO
- Ckap5 (cytoskeleton associated protein 5): is active in, IBA | located in, ISO
- Clasp1 (CLIP associating protein 1): is active in, IBA | located in, ISO
- Clasp2 (CLIP associating protein 2): colocalizes with, ISS; ISO | is active in, IBA
- Dctn2 (dynactin 2): located in, ISO; IEA
- Dctn4 (dynactin 4): located in, ISO; IEA
- Dsn1 (DSN1 homolog, MIS12 kinetochore complex component): located in, NAS PMID:21633384; NAS PMID:23418356; IDA PMID:32483152; IEA; 1 more
- Dync1li1 (dynein cytoplasmic 1 light intermediate chain 1): is active in, IBA | located in, ISS; ISO; IEA
- Dync1li2 (dynein, cytoplasmic 1 light intermediate chain 2): is active in, IBA | located in, ISO; IEA
- Dynlt3 (dynein light chain Tctex-type 3): colocalizes with, ISS; IEA; ISO | located in, ISO; IEA
- Gpatch11 (G patch domain containing 11): is active in, IBA | located in, ISS; ISO
- Gtf2b (general transcription factor IIB): is active in, IDA PMID:24244602
- Incenp (inner centromere protein): is active in, IBA | located in, ISS; ISO
- Itgb3bp (integrin beta 3 binding protein (beta3-endonexin)): located in, IDA PMID:28795467
- Kat2b (K(lysine) acetyltransferase 2B): located in, IDA PMID:14519686
- Kat5 (K(lysine) acetyltransferase 5): is active in, ISO | located in, ISS; IEA; ISO
- Kat8 (K(lysine) acetyltransferase 8): located in, IDA PMID:14519686
- Kif18a (kinesin family member 18A): located in, IDA (part of spermatogonium) PMID:20981276
- Kif2c (kinesin family member 2C): colocalizes with, ISO | located in, ISS; ISO
- Knl1 (kinetochore scaffold 1): located in, NAS PMID:21633384; NAS PMID:23418356; IDA PMID:35167144; ISS; 2 more
- Knstrn (kinetochore-localized astrin/SPAG5 binding): is active in, IBA | located in, IEA; ISS; ISO
- Mad1l1 (MAD1 mitotic arrest deficient 1-like 1): colocalizes with, IEA; ISO | is active in, IBA | located in, IDA PMID:17504913; IDA (part of fibroblast) PMID:17938250; IDA (part of oocyte; existence starts and ends during meiotic prometaphase I) PMID:21558374; IDA PMID:35167144; 3 more
- Mad2l1 (MAD2 mitotic arrest deficient-like 1): colocalizes with, IEA; ISO | is active in, IBA | located in, IDA PMID:10964468; IDA PMID:17504913; IDA (part of fibroblast) PMID:19075002; IDA (part of 2-cell stage embryo) PMID:19376971; 2 more
- Meikin (meiotic kinetochore factor): located in, IDA PMID:25533956; IEA
- Mis12 (MIS12 kinetochore complex component): located in, NAS PMID:21633384; NAS PMID:23418356; IEA; ISO
- Mtbp (MDM2 binding protein): is active in, IBA | located in, IDA PMID:21274008; ISO; IEA
- Ncapd3 (non-SMC condensin II complex, subunit D3): located in, IDA (part of primary oocyte) PMID:21795393
- Ndc80 (NDC80 kinetochore complex component): is active in, IDA PMID:18940925; IDA (part of oocyte) PMID:23541922 | located in, NAS PMID:23418356; IDA PMID:32483152; ISS; IEA; 1 more
- Nde1 (nudE neurodevelopment protein 1): is active in, IBA | located in, IEA; ISO
- Ndel1 (nudE neurodevelopment protein 1 like 1): is active in, IBA | located in, IEA; ISO
- Nek2 (NIMA (never in mitosis gene a)-related expressed kinase 2): colocalizes with, IEA; ISO | located in, ISO
- Nsl1 (NSL1, MIS12 kinetochore complex component): located in, NAS PMID:21633384; NAS PMID:23418356; IEA; ISO
- Nuf2 (NUF2, NDC80 kinetochore complex component): located in, NAS PMID:23418356; IEA; ISO
- Nup160 (nucleoporin 160): colocalizes with, ISS; ISO
- Nup98 (nucleoporin 98): colocalizes with, ISO
- Pafah1b1 (platelet-activating factor acetylhydrolase, isoform 1b, subunit 1): is active in, IBA | located in, IEA; ISO
- Pbrm1 (polybromo 1): located in, NAS PMID:11078522; IDA PMID:14519686
- Phf10 (PHD finger protein 10): located in, NAS PMID:11078522
- Plk1 (polo like kinase 1): is active in, IBA | located in, IDA PMID:25533956; ISS; IEA; ISO
- Pmf1 (polyamine-modulated factor 1): located in, NAS PMID:21633384; NAS PMID:23418356; IEA; ISO
- Rec8 (REC8 meiotic recombination protein): located in, IDA (part of spermatocyte) PMID:18765791
- Sgo1 (shugoshin 1): colocalizes with, ISS; ISO | is active in, IBA | located in, IDA PMID:18084284; IEA; ISO; ISO PMID:18331714
- Sgo2a (shugoshin 2A): is active in, IBA | located in, IDA PMID:18084284
- Sin3a (SIN3 transcription regulator family member A): located in, IDA PMID:14519686
- Ska1 (spindle and kinetochore associated complex subunit 1): located in, NAS PMID:21633384; IEA; ISO
- Ska2 (spindle and kinetochore associated complex subunit 2): located in, NAS PMID:21633384; IEA; ISO
- Ska3 (spindle and kinetochore associated complex subunit 3): is active in, IBA | located in, NAS PMID:21633384; ISS; IEA; ISO
- Smarca4 (SWI/SNF related, matrix associated, actin dependent regulator of chromatin, subfamily a, member 4): located in, NAS PMID:11078522
- Smarcb1 (SWI/SNF related BAF chromatin remodeling complex subunit B1): located in, NAS PMID:11078522
- Smarcc1 (SWI/SNF related BAF chromatin remodeling complex subunit C1): located in, NAS PMID:11078522
- Smarcc2 (SWI/SNF related BAF chromatin remodeling complex subunit C2): located in, NAS PMID:11078522
- Smarcd1 (SWI/SNF related BAF chromatin remodeling complex subunit D1): located in, NAS PMID:11078522
- Smarcd2 (SWI/SNF related BAF chromatin remodeling complex subunit D2): located in, NAS PMID:11078522
- Smarce1 (SWI/SNF related BAF chromatin remodeling complex subunit E1): located in, NAS PMID:11078522
- Spag5 (sperm associated antigen 5): located in, ISS; IEA; ISO; ISO PMID:11724960
- Spc24 (SPC24, NDC80 kinetochore complex component, homolog (S. cerevisiae)): located in, NAS PMID:23418356; IEA; ISO
- Spc25 (SPC25, NDC80 kinetochore complex component, homolog (S. cerevisiae)): located in, NAS PMID:23418356; ISS; IEA; ISO
- Ss18l1 (SS18, nBAF chromatin remodeling complex subunit like 1): located in, IEA; ISO PMID:18331714
- Sugt1 (SGT1, suppressor of G2 allele of SKP1 (S. cerevisiae)): located in, IDA (part of myoblast; existence overlaps mitotic prometaphase) PMID:32483152; IEA
- Tex14 (testis expressed gene 14 intercellular bridge forming factor): is active in, IBA | located in, IDA PMID:22405274
- Trp53bp1 (transformation related protein 53 binding protein 1): located in, IDA PMID:11801725
- Ttk (Ttk protein kinase): is active in, IBA | located in, IDA (part of oocyte; existence starts and ends during female meiosis I) PMID:21558374
- Wapl (WAPL cohesin release factor): located in, IDA (part of oocyte) PMID:32284991
- Zwilch (zwilch kinetochore protein): located in, ISO; IEA
- Zwint (ZW10 interactor): is active in, IBA | located in, NAS PMID:21633384; NAS PMID:23418356; IDA PMID:26486467; IEA; 1 more

Genes annotated directly: colocalizes with, ISS; IEA; ISO (4):
- Ahctf1 (AT hook containing transcription factor 1)
- Nup107 (nucleoporin 107)
- Rangap1 (RAN GTPase activating protein 1)
- Seh1l (SEH1-like (S. cerevisiae)

Genes annotated directly: is active in, IBA | located in, ISS; IEA; ISO (4):
Anapc16, Zfp207, Spout1, Dctn1

Genes annotated directly: located in, ISS; IEA; ISO (18):
Champ1, Dync1i1, Dynll1, Fbxo28, Firrm, Hnrnpu, Hsf1, Lrwd1, Meaf6, Phf2, Ppp1r12a, Prpf4b, Rassf2, Smc1a, Trappc12, Xpo1, Zfp276, Zw10

Genes annotated directly: located in, ISO (4):
Cenpf, Psen2, Tpr, Chmp4b

Genes annotated directly: is active in, IBA (10):
Arhgap33os Aurka Aurkc Cenpa Fbxw11 H3f3c Plk2 Plk3 Plk5 Sgo2b

Genes annotated directly: located in, IEA; ISO (14):
- Chmp1a (charged multivesicular body protein 1A)
- Chmp3 (charged multivesicular body protein 3)
- Chmp2a (charged multivesicular body protein 2A)
- Chmp5 (charged multivesicular body protein 5)
- Chmp4c (charged multivesicular body protein 4C)
- Pinx1 (PIN2/TERF1 interacting, telomerase inhibitor 1)
- Cenpi (centromere protein I)
- Chmp2b (charged multivesicular body protein 2B)
- Chmp6 (charged multivesicular body protein 6)
- Psen1 (presenilin 1)
- Cdt1 (chromatin licensing and DNA replication factor 1)
- Chmp7 (charged multivesicular body protein 7)
- Chmp1b (charged multivesicular body protein 1B)
- Cenpt (centromere protein T)

Genes annotated directly: located in, ISS; ISO (4):
Mtcl1, Apc, Hjurp, Birc5

Genes annotated directly: colocalizes with, IEA; ISO (5):
Nup133, Nup37, Nup43, Nup85, Sec13

Shown not to apply (2):
- Cenpf : located in, IDA PMID:10373470
- Tpr : located in, ISS

Complexes and other annotated entities (6):
- KMN complex: located in, NAS PMID:23418356
- Kinetochore KNL1 complex: located in, NAS PMID:21633384
- Kinetochore MIS12 complex: located in, NAS PMID:21633384
- Polybromo-associated SWI/SNF ATP-dependent chromatin remodeling complex, ACTL6B variant: located in, NAS PMID:11078522
- Polybromo-associated SWI/SNF ATP-dependent chromatin remodeling complex, ACTL6A variant: located in, NAS PMID:11078522
- Kinetochore SKA complex: located in, NAS PMID:21633384

Further genes annotated to more specific terms (15):
- Cenpm (centromere protein M)
- Cenpp (centromere protein P)
- Cenpl (centromere protein L)
- Orc2 (origin recognition complex, subunit 2)
- Cenpu (centromere protein U)
- Cenpq (centromere protein Q)
- Cenpn (centromere protein N)
- Ccnb1 (cyclin B1)
- Bod1 (biorientation of chromosomes in cell division 1)
- Crebbp (CREB binding protein)
- Cenps (centromere protein S)
- Spdl1 (spindle apparatus coiled-coil protein 1)
- Kntc1 (kinetochore associated 1)
- Cenpk (centromere protein K)
- Cenpx (centromere protein X)
